Organism: Homo sapiens
Source: DSigDB
Evidence: PubChem bioassay activity

Targets (1):
- AHR (aryl hydrocarbon receptor): AhR Potency (uM) 52.4314 uM

Compound: 3-Phenoxybenzoic acid
